Organism: Homo sapiens
Source: ChEA3 tissue library, adipose
Content: genes co-expressed with the factor in samples of this tissue

Co-expressed genes (300):
HOXC11, TEX29, CD99, IL20RB, DIRC1, RPS2P55, FBLN1, LRATD1, BDH2P1, PRSS30P, HS6ST1, LSP1P2, TBX1, HOXC9, STXBP6, PRR16, TRBV5-8, RP11-824M15.3, MASP1, CYP19A1, TWIST2, FBLN5, MARCHF10, IRX2-DT, FAM50B,
CDK2AP1, HOXA11, PTGDR2, SMKR1, LRRC43, ZNF444P1, LDOC1, ECM1, RPS2P5, ULBP1, FOXL2, CHN1, LINC02572, TMEFF2, TIMM8AP1, RASL11B, TIPE3, EHD3, UCN, PCOLCE, IL19, ZIC4, HOXC4, SPACDR, SPON2,
NME2, GCNT1, THY1, OPN3, IGDCC4, METTL27, RP11-216L13.17, ANKRD2, PCBP3, ANO7L1, SNX8, CCHCR1, SNAI2, PTX3, RER1, RPS2P46, RP11-483E23.4, PHETA2, TRBV13, SLC45A1, RPLP1, USP43, ZNF703, DYNLT5, ANPEP,
HOXC6, TMEM256-PLSCR3, SUMO3, RPL8, RPL29P19, TLX2, MYPOP, VWDE, FAM86B2, LRRTM3, CLIP3, LIPC, RP11-452G18.2, PPIC, RTL8C, RECK, RP11-388K12.3, OLFML3, RP3-425P12.4, CTDNEP1, KRT8P14, MAFIP, HOXB2, ATP6V1G2, HCFC1R1,
RPS28P7, RP1-152L7.5, RP11-613M5.2, BEX3, HTR1B, IFI27L2, PUDP, RP11-622C24.1, S100A10, CCN4, HOXC12, RARG, SAP30, RPS21, TADA3, RP13-254B10.1, AK5, B4GALT2, PDIA5, ASMTL, TMEM240, MAP2K2, RPS2, FAM167B, CORO2B,
TRPV4, TOX, RP11-302B13.1, EFEMP2, SLC44A1, NHLRC4, HOXA10, DNLZ, TRNP1, POLD4, PRAF2, EMD, CLEC11A, MMP17, PIERCE2, ACKR4, NICOL1, MPG, A4GALT, ATP5IF1, VKORC1, CFAP184, ADAM33, MMP24OS, ANKRD34A,
LINC03041, BAIAP2L2, PTGFR, RFNG, VSTM2L, CAPN1, BTBD2, SMIM10, STK25P1, ETV2, SLC25A6, RP11-100G15.7, CUEDC2, RAB13, SEC61B, TMEM81, C16orf86, AC112497.1, REXO4, CALHM2, NT5DC2, C11orf68, TAX1BP3, AKT1S1, ZNF581,
COPS9, MTX1LP, MB21D2, LHPP, C20orf141, TMUB1, POLR2L, RP11-163O19.8, LIME1, MTCO2P16, INKA1, EIF4A2P1, UBE2FP1, CMC4, RPS6KA2, SHOX2, HS2ST1, AC108448.2, MRPL12, ELANE, IL36R, NDUFC1, CCDC137, TXN2, SPATC1L,
RNPEP, RPS28, RP11-564P9.1, RTL8A, TMEM250, RP11-730A19.9, GJA3, LSM2, B3GNT8, TRBV12-4, WNT16, MAP2K5, NEFL, SF3B4, HEBP1, OR10Y1P, RCN3, PXDC1, ZNF358, CISD3, KDELR1, RNASEK, TTLL1, CCBE1, HSPB1,
ZFPL1, MESP2, RP11-420L9.2, CTHRC1, PDAP1, DUSP29, COPS8, TPD52L2, DUX4L50, WDR64, MEN1, ARF5, CFL2, JOSD2, CENPS, MTX1, RPS3AP26, TMEM35A, PLPP7, SPMAP2L, BANF1, POLR2J, POMC, CSF1, DUSP23,
RHOQP1, SIX2, DYNLRB1, LRRC32, CCDC136, MXRA8, TNIP2, EIF2S2, AC145212.1, NAT1, MYO1D, TMEM171, PRTFDC1, TMA7, SNRPC, CORIN, ARL3, STUB1, CTA-963H5.5, NAA10, TSR3, EVA1B, LGALS1, RPS7, SCN8A,
CHST14, MYDGF, S100A16, FRG1FP, MRPS24, MTA1, HNRNPCP1, SELENOM, DGUOK, SYT7, GHDC, UBE2I, HOXC5, NUDT1, GTF2IP5, PDLIM1, DECR2, PRDM8, GIPC1, CITED4, AIP, NOB1, GPX1, RPL22L1, ARL2BP

Transcription factor: HOXC10 (homeobox C10)
